Organism: Xenopus tropicalis
Source: Alliance of Genome Resources disease annotations
Evidence codes: IEA electronic annotation

Associated genes (1):
- dcaf17 (DDB1 and CUL4 associated factor 17): implicated via orthology, IEA based on DCAF17 (Hsa)

Disease: Woodhouse-Sakati syndrome
A syndrome characterized by hypogonadism, alopecia, diabetes mellitus, intellectual deficit and extrapyramidal signs with choreoathetoid movements and dystonia that has material basis in homozygous or compound heterozygous mutation in the DCAF17 gene on chromosome 2q31.1.
Identifier: DOID:0112264
Synonyms: diabetes-hypogonadism-deafness-intellectual disability syndrome; diabetes-hypogonadism-hearing loss-intellectual disability syndrome; hypogonadism, alopecia, diabetes mellitus, mental retardation, and extrapyramidal syndrome; hypogonadism, alopecia, diabetes mellitus, mental retardation, deafness, and extrapyramidal syndrome; progressive extrapyramidal disorder with primary hypogonadism, mental retardation, alopecia; progressive extrapyramidal disorder with primary hypogonadism, mental retardation, and alopecia
Parent terms: is a autosomal recessive disease; is a intellectual disability; is a hypogonadism; is a syndrome; is a basal ganglia disease; is a Cardiac Arrhythmias; is a diabetes mellitus; is a alopecia
